Disease: dilated cardiomyopathy 1EE
Species: Homo sapiens
Database: Alliance of Genome Resources disease annotations
Description: A dilated cardiomyopathy that has material basis in mutation in the MYH6 gene on chromosome 14q11.2.
Identifier: DOID:0110453
Synonyms: CMD1EE
Parent terms: is a monogenic disease; is a dilated cardiomyopathy
Evidence codes: IAGP association of genotype and phenotype; IEA electronic annotation

Associated genes (1):
- MYH6 (myosin heavy chain 6): implicated, IAGP | implicated via orthology, IEA based on Myh6 (Mmu)
